main axon (GO:0044304)
Rattus norvegicus, miEAA, GO Annotations indirect mature

microRNAs (3):
rno-miR-195-5p rno-miR-21-5p rno-miR-26a-5p
